protein/peptide accumulation: increased (part 4 of 4)
Saccharomyces cerevisiae S288C, Saccharomyces Genome Database phenotype annotations

Abundance of a specified peptide/protein; production to a certain level.

Child terms with annotated genes: protein/peptide accumulation: increased (methyl methanesulfonate) (28); protein/peptide accumulation: increased (cycloheximide) (24); protein/peptide accumulation: increased (sirolimus) (12); protein/peptide accumulation: increased (L-canavanine) (2); protein/peptide accumulation: increased (tunicamycin) (5); protein/peptide accumulation: increased (calcium(2+)) (2); protein/peptide accumulation: increased (hydroxyurea) (3); protein/peptide accumulation: increased (bortezomib) (1); protein/peptide accumulation: increased (1,4-dithiothreitol) (1); protein/peptide accumulation: increased (nocodazole) (2); protein/peptide accumulation: increased (L-methionine) (1); protein/peptide accumulation: increased (geldanamycin) (1); protein/peptide accumulation: increased (ethanol) (2); protein/peptide accumulation: increased (L-1,4-dithiothreitol) (3); protein/peptide accumulation: increased (acetic acid) (2); protein/peptide accumulation: increased (sodium chloride) (1); protein/peptide accumulation: increased (hydrogen peroxide) (4); protein/peptide accumulation: increased (2-trans,6-trans,10-trans-geranylgeranyl diphosphate) (1); protein/peptide accumulation: increased (glucose) (1); protein/peptide accumulation: increased (bisphenol A) (1)

Genes whose perturbation gives this phenotype, continued:
- SNF4: null, homozygous diploid, systematic mutation set, Levels of GFP increased at early- to mid-growth stage PMID:31962153; null, classical genetics, significant increase in the production of heterologously expressed Aspergillus oryzae α-amylase in t PMID:35508267; null, homozygous diploid, sporulation, down-regulation of Cdh1p is blocked and fully stabilized in the null mutant in sporulation media PMID:42160514
- SNF6 (Snf6p): null, classical genetics, significant increase in the production of heterologously expressed Aspergillus oryzae α-amylase in t PMID:35508267
- SNF7: overexpression, classical genetics PMID:11251082; null, classical genetics PMID:18806212
- SNT309: null, homozygous diploid, systematic mutation set PMID:24870034
- SNX4: reduction of function, classical genetics, defective degradation of total cellular protein during starvation PMID:10735854; null, classical genetics, nitrogen starvation, decreased turnover of GFP-Osh1p is an indicator of defective micronucleophagy (piecemeal microautoph PMID:18701704; null, classical genetics, Ssn2-9MYC significantly stabilized following N starvation, half-life of 6.5 h versus 2.6 h in wild-t PMID:33678121; 1 more
- SNX41: null, homozygous diploid, systematic mutation set PMID:24870034
- SOD1: null, classical genetics, increased levels of Gnd1/2p in the null mutant PMID:36614102; null, classical genetics, increased levels of Zwf1p in the null mutant PMID:36614102
- SOK1: null, homozygous diploid, systematic mutation set PMID:24870034
- SPA2: null, classical genetics, alpha-factor PMID:12878605
- SPE1: null, classical genetics, sperimidine (0.1 mM), COX4 mRNA levels do not increase PMID:19695341
- SPF1: null, classical genetics PMID:11791712; null, classical genetics PMID:24392018
- SPO21: null, systematic mutation set PMID:25721128
- SPT21: null, systematic mutation set PMID:25721128
- SPT6: conditional, classical genetics, G2/M | permissive temperature (30°C), modest increase in Rad52-YFP foci PMID:36924499; reduction of function, classical genetics, G2/M, increase in Rad52-YFP foci PMID:36924499; reduction of function, classical genetics, G2/M, large increase in Rad52-YFP foci PMID:36924499; 1 more
- SRB8: null, classical genetics PMID:16361226; null, homozygous diploid, systematic mutation set PMID:24870034
- SRS2 (DNA helicase SRS2): overexpression, systematic mutation set, >10% of cells exhibit Rad52p foci compared to 5% in the control, an indicator of elevated DNA damage PMID:27551064
- SSA1: reduction of function, classical genetics, increased constitutive levels of Hsp12p, a reporter for Msn2/4-mediated transcription, in the absenc PMID:41390490
- SSA2: null, classical genetics PMID:10745074; null, classical genetics, after shifting cells from low to high glucose-containing med, regulated degradation is defective PMID:10893257; null, classical genetics PMID:15082786
- SSC1: conditional, classical genetics, elevated temperature (37°C) PMID:8408191; null, heterozygous diploid PMID:27346163
- SSD1: null, classical genetics PMID:16361226
- SSE1 (adenyl-nucleotide exchange factor SSE1): null, systematic mutation set PMID:25721128; null, homozygous diploid, systematic mutation set, Levels of GFP increased seen throughout all growth stages PMID:31962153
- SSM4: null, classical genetics PMID:18812321; null, classical genetics, stabilization of the artificial degron, CL1 PMID:27068744; reduction of function, classical genetics, stabilization of artificial, membrane-embedded substate when specificity determinant is deleted PMID:27068744; 3 more
- SSN2 (Ssn2p): null, classical genetics PMID:16361226; null, homozygous diploid, systematic mutation set PMID:24870034
- SSN3: null, classical genetics PMID:16361226; null, classical genetics, steady-state levels increased by 20-fold relative to wild-type PMID:22124158; null, classical genetics, steady-state levels increased by 7-fold relative to wild-type PMID:22124158; 3 more
- SSN8 (cyclin-dependent protein serine/threonine kinase regulator SSN8): null, classical genetics PMID:16361226
- SSS1: conditional, classical genetics, glucose medium, similar accumulation seen for pre-invertase PMID:8223425
- STB5: null, classical genetics, nitrogen-replete, expression of Atg41p is upregulated in the null mutant when grown under nitrogen-replete conditions  PMID:37345792
- STE20: overexpression, classical genetics, 2-3 fold increase in the expression of Ste12p relative to wt cells PMID:35835957
- STE24: null, classical genetics, cycloheximide (150μg/ml), increased stability of a translocon clogging, SRP-independent fusion protein containing Pdi1p fused  PMID:26771486
- STF2: null, homozygous diploid, systematic mutation set PMID:24870034
- STI1: null, classical genetics, accumulation of soluble ubiquitinated proteins in the null mutant relative to wt PMID:39739753
- STN1: reduction of function, systematic mutation set, permissive temperature (23°C) PMID:25721128
- STV1: null, classical genetics, glucose starved (0.5%) for 3 days followed by glucose readdi, delayed degradation of fructose-1,6-bisphosphatase PMID:16874049
- SUI2: unspecified, classical genetics, histidine starvation, 20-fold increase in expression under repressing conditions PMID:2678106; unspecified, classical genetics, nonstarvation conditions, partial derepression under nonstarvation conditions PMID:1739968
- SUM1: unspecified, homozygous diploid, sporulation medium, Zip1p persists in the mutant similar to an NDT80 null alleleof NDT80 PMID:20385771
- SVP26 (Svp26p): null, classical genetics PMID:16957051
- SWC4: conditional, systematic mutation set, permissive temperature (23°C) PMID:25721128
- SWC5: null, homozygous diploid, systematic mutation set PMID:24870034
- SWI4 (SBF complex DNA-binding subunit SWI4): null, homozygous diploid, systematic mutation set PMID:24870034; null, classical genetics, iron-deficient PMID:32147528
- SWM1: null, classical genetics, elevated temperature (37°C), Pds1p accumulates earlier in G1 phase, and degradation is delayed resulting in a corresponding delay PMID:15060174; null, classical genetics, elevated temperature (37°C), less efficient decrease in Clb2p levels during anaphase with some persisting into late anaphase and  PMID:15060174
- SWR1: null, homozygous diploid, systematic mutation set PMID:24870034
- SYC1: null, homozygous diploid, systematic mutation set PMID:24870034
- TAE1: null, systematic mutation set PMID:25721128
- TFB1: conditional, systematic mutation set, permissive temperature (23°C) PMID:25721128
- TIF4631: null, homozygous diploid, systematic mutation set PMID:24870034
- TIF5: conditional, classical genetics, elevated temperature (36°C), increased halfmer shoulder, containing mRNA, 80S ribosome and 43S complex PMID:16449648
- TIM10: repressible, classical genetics PMID:9236772
- TIM12 (Tim12p): repressible, classical genetics PMID:8663351
- TIM17: repressible, classical genetics PMID:7919535; reduction of function, classical genetics PMID:15618217
- TIM22: reduction of function, classical genetics, general increase in mitochondrial mass PMID:32591483
- TIM23: conditional, classical genetics, elevated temperature (38°C) PMID:8354690; repressible, classical genetics PMID:8354690
- TIP20: repressible, classical genetics, progressive accumulation of p1 (ER) form of CPY PMID:8334998
- TIP41 (Tip41p): null, classical genetics, 5-fold increase in levels of Npr1p PMID:11741537; null, classical genetics, nitrogen-starvation, Npr1p displays increased abundance during nitrogen starvation in the null mutant PMID:11741537
- TMS1 (Tms1p): null, classical genetics, increased accumulation of Ste6p due to increased stabilization; half life increased to 26 min. compa PMID:39271159
- TOF2: null, homozygous diploid, large-scale survey PMID:18085829
- TOM1 (E3 ubiquitin-protein ligase TOM1): unspecified, classical genetics, alpha-factor, Cdc6p is stabilized in G1 when the catalytic cysteine is mutated PMID:23129771
- TOM20: null, classical genetics, null cells accumulate mitochondrial preproteins PMID:8132642
- TOM40: repressible, classical genetics PMID:2250717
- TOM70: overexpression, classical genetics, 1.2-fold increase in the expression of Cox5ap PMID:35234609; overexpression, classical genetics, 1.4-fold increase in the expression of Ccp1p PMID:35234609; overexpression, classical genetics, 1.4-fold increase in the expression of Leu9p PMID:35234609; 3 more
- TOM71: null, classical genetics PMID:16361226
- TOP1: overexpression, systematic mutation set, >10% of cells exhibit Rad52p foci compared to 5% in the control, an indicator of elevated DNA damage PMID:27551064
- TOP2: overexpression, classical genetics, increased accumulation of Rad52-EGRP foci, marking sites of active homologous recombination-mediated PMID:42679034
- TOR1: null, classical genetics, Significantly more SDS-insoluble proteins in cells postmitotically aged for 48 hours PMID:23097491
- TPK2 (cAMP-dependent protein kinase catalytic subunit TPK2): null, classical genetics, significant increase in the levels of Jhd2p, and increased half-life in the presence of cycloheximid PMID:36167807
- TPM1: null, classical genetics, 2-fold increase in the levels of Tom70p in the null mutant compared to wt, suggesting coordinated up PMID:42341033; null, classical genetics, 2-fold increase in the levels of the inner-mitochondrial proteins Tim23p and Tim54p in the null muta PMID:42341033; null, classical genetics, increase in the levels of matrix-associated proteins Pam16p, Tim44p and Ssc1p in the null mutant com PMID:42341033; 3 more
- TPM2: null, classical genetics, elevated levels of Mgm1p in the null mutant relative to wt, which may represent a compensatory respo PMID:42341033
- TRS85: null, classical genetics, nitrogen starvation, decreased turnover of GFP-Osh1p is an indicator of defective micronucleophagy (piecemeal microautoph PMID:18701704
- TSR4: conditional, classical genetics, elevated temperature (37°C), increase in 60S subunits, and a reduction in 80S monosomes, and polysomes PMID:31062022
- TTI2: repressible, classical genetics, 3.8-fold induction in steady state levels of Hsp42p PMID:27172216
- TUB1 (alpha-tubulin TUB1): null, heterozygous diploid, hemizygous diploids exhibit higher levels of β-tubulin than α-tubulin with a mean ratio of 0.49 α-tu PMID:36719400
- TUF1: null, homozygous diploid, systematic mutation set PMID:24870034
- TUL1: null, classical genetics, elevated steady-state levels of Orm2p PMID:31368600
- UBA1: conditional, classical genetics, elevated temperature (37°C) | mating-factor induced cell cyc PMID:16735578; conditional, classical genetics, nitrogen starvation | elevated temperature (37°C), significant reduction in starvation induced downregulation of Ccl1p PMID:26567215
- UBA2: conditional, classical genetics, elevated temperature (37°C) | cycloheximide chase PMID:20351217
- UBA3: null, systematic mutation set PMID:25721128
- UBC13: null, classical genetics, partially stabilized PMID:20351217
- UBC4 (E2 ubiquitin-conjugating protein UBC4): null, classical genetics, 3-fold increase in the levels of Dma2p, possibly through decreased autoubiquitination PMID:18202552; null, classical genetics, starvation (SD-N; starvation induced autophagy) PMID:25042851; null, systematic mutation set PMID:25721128
- UBC6: null, classical genetics, decreased rate of degradation of CPY*, a mutant form of carboxypeptidase Y PMID:8781238; null, classical genetics PMID:18812321; null, classical genetics, stabilization of C-terminal 100 AA of Ndc10p PMID:27068744
- UBC7 (E2 ubiquitin-conjugating protein UBC7): null, classical genetics, decreased rate of degradation of CPY*, a mutant form of carboxypeptidase Y PMID:8781238; null, classical genetics PMID:18812321; null, classical genetics, stabilization of C-terminal 100 AA of Ndc10p PMID:27068744
- UBC8: null, classical genetics, YPethanol followed by shift to YPD PMID:12686616; null, classical genetics, cells were grown in YPethanol, shifted to YPD for 30 minutes PMID:18508925
- UBC9: conditional, classical genetics, elevated temperature (35°C) | alpha-factor, accumulation of Clb2p in pre-START G1 cells, where it is short lived in wt cells PMID:7800043; conditional, classical genetics, elevated temperature (35°C) | nocodazole block release, Clb5p is significantly stabilized PMID:7800043; conditional, classical genetics, elevated temperature (37°C) | cycloheximide chase PMID:20351217
- UBP1: overexpression, classical genetics, increased accumulation of Hmg2p; similar results observed with Rpn4p PMID:30207830; null, classical genetics, degradation of misfolded cytosolic QC substrate Ste6* is moderately slower than wt; >41% remaining c PMID:32401766
- UBP10: overexpression, classical genetics, increased accumulation of Ase1p; similar results observed with Cik1p, Clb2p, Clb4p, Dbf4p, Kip1p, Mp PMID:30207830; null, classical genetics, degradation of misfolded cytosolic QC substrate Ste6* is significantly slower than wt; >47% remainin PMID:32401766
- UBP12: null, classical genetics PMID:23317502; overexpression, classical genetics, increased accumulation of Ash1p PMID:30207830
- UBP14: null, classical genetics, YPethanol followed by shift to YPD PMID:12686616; overexpression, classical genetics, increased accumulation of Ase1p PMID:30207830; null, classical genetics, degradation of misfolded cytosolic QC substrate Ste6* is moderately slower than wt; >41% remaining c PMID:32401766
- UBP2: null, classical genetics, degradation of misfolded cytosolic QC substrate Ste6* is moderately slower than wt; >41% remaining c PMID:32401766
- UBP3: overexpression, classical genetics, increased accumulation of Ash1p; similar results observed with Hac1p PMID:30207830; null, classical genetics, degradation of misfolded cytosolic QC substrate Ste6* is significantly slower than wt PMID:32401766; null, classical genetics, degradation of misfolded cytosolic QC substrate Ste6* is significantly slower than wt; >47% remainin PMID:32401766; 3 more
- UBP5: overexpression, classical genetics, increased accumulation of Cik1p; similar results observed with Ase1p, Spo12p, Hst3p, Cln1p, Cln2p, H PMID:30207830
- UBP6: null, classical genetics, increased stability of Dbf4p; similar results obtained with Spo12p, Hst3p and Cik1p PMID:30207830; overexpression, classical genetics, increased accumulation of Cik1p; similar results observed with Spo12p, Ash1p, Hst4p, Mth1p, Npr2p, C PMID:30207830; null, classical genetics, increased levels of Gnp1p, that may be due to decreased degradation PMID:31640922; 5 more
- UBP7 (ubiquitin-specific protease UBP7): overexpression, classical genetics, increased accumulation of Swi5p; similar results observed with Cln1p, Cln2p, Hof1p, and Ycg1p PMID:30207830
- UBP8: null, classical genetics, degradation of misfolded cytosolic QC substrate Ste6* is significantly slower than wt; >47% remainin PMID:32401766
- UBP9: overexpression, classical genetics, increased accumulation of Mps1p and Ycg1p PMID:30207830
- UBR1: null, classical genetics, stabilization of N-end rule based, short-lived substrates; similar results with Ub-Leu-beta-gal PMID:2209542; null, classical genetics, impaired degradation of misfolded, cytoplasmically-localized (signal-sequence deleted), mutated carb PMID:19041308; null, classical genetics, impaired degradation of truncated Fas1p; similar results obtained with truncated Ypr296w, and trunca PMID:20080635; 5 more
- UBR2: null, classical genetics, impaired degradation of N-terminally truncated (AA 1-10) Rpn4p, missing Ub-independent degradation s PMID:15504724; null, classical genetics PMID:16361226; null, classical genetics, increased stability of Mub1p PMID:18070918; 4 more
- UBX2: null, classical genetics, stabilization of ERAD substrate CPY* (and Deg1p-GFP) in mutants with truncations removing UBA and UB PMID:22454508
- UBX3: null, classical genetics, elevated steady-state levels of Orm2p PMID:31368600
- UBX4 (Ubx4p): null, classical genetics, ethanol grown cells shifted to glucose, delayed degradation of FBPase after shift from gluconeogenic to glycolytic growth PMID:20206597; null, classical genetics, UV irradiation (400 J/m2) PMID:21211725; conditional, classical genetics, cycloheximide (100–250μg/ml), moderate but reproducible stabilization of Cit2p in a cycloheximide chase analysis resulting from de PMID:36761826
- UBX5: null, classical genetics, UV irradiation (400 J/m2) PMID:21211725
- UCC1: conditional, classical genetics, cycloheximide (100–250μg/ml), increased accumulation of Cit2p in a cycloheximide chase analysis resulting from a reduction in degr PMID:36761826
- UFD1: conditional, classical genetics, permissive temperature (30°C), decreased degradation of the reporter; similar results with UbV76-V-Bgal and UbV76-V-DHFRha fusion p PMID:7615550; conditional, classical genetics, permissive temperature (30°C) | cycloheximide chase, increased stability of misfolded CPY PMID:11740563; conditional, classical genetics, elevated temperature (37°C) PMID:18812321; 6 more
- UFD2: null, classical genetics, Mps1p is significantly stabilized relative to wt in a Gal promoter shut-off assay PMID:22045814; null, classical genetics, endogenous Mps1p levels were ~2.4-fold higher relative to wt PMID:22045814
- UFD4: null, classical genetics, cycloheximide chase PMID:20351217; null, classical genetics PMID:32416190
- ULP1: conditional, classical genetics, permissive temperature (23°C), accumulation of specific Smt3p-protein conjugates PMID:10094048; conditional, classical genetics, permissive temperature (28°C) PMID:15169880; conditional, classical genetics, elevated temperature (37°C) | cycloheximide chase PMID:20351217; 1 more
- ULP2: overexpression, systematic mutation set, >10% of cells exhibit Rad52p foci compared to 5% in the control, an indicator of elevated DNA damage PMID:27551064
- UME6 (DNA-binding transcriptional regulator UME6): null, homozygous diploid, systematic mutation set PMID:24870034; null, classical genetics, YPDA, increased expression of Pho92p in the null mutant grown in rich media during non-meiotic conditions, PMID:35934316
- UMP1: null, systematic mutation set PMID:17660569; null, systematic mutation set PMID:18070918
- USA1 (Usa1p): null, classical genetics, delayed turnover kinetics of a temperature sensitive version of Sec61p PMID:20005842; null, classical genetics, impaired turnover of this constitutively short-lived version of Hmg2p PMID:20005842
- USO1: conditional, classical genetics, elevated temperature (37°C) PMID:2010462
- VAC17: null, systematic mutation set PMID:25721128
- VAC8: null, classical genetics, nitrogen starvation, decreased turnover of GFP-Osh1p is an indicator of defective micronucleophagy (piecemeal microautoph PMID:18701704
- VAM3: null, classical genetics, nitrogen starvation, decreased turnover of GFP-Osh1p is an indicator of defective micronucleophagy (piecemeal microautoph PMID:18701704
- VAM6: null, classical genetics, nitrogen starvation, decreased turnover of GFP-Osh1p is an indicator of defective micronucleophagy (piecemeal microautoph PMID:18701704
- VAM7: null, classical genetics, nitrogen starvation, decreased turnover of GFP-Osh1p is an indicator of defective micronucleophagy (piecemeal microautoph PMID:18701704
- VBA3: overexpression, classical genetics, sodium arsenate (2mM), increased quantity of Hsp104 foci/aggregates in cells treated with As(V) for 3 and 5 hours PMID:35765185
- VID22: unspecified, classical genetics PMID:11861771
- VID24 (glucose-induced degradation complex subunit VID24): null, classical genetics, YPethanol followed by shift to YPD PMID:12686616; null, classical genetics, YPethanol followed by shift to YPD PMID:18508925; null, classical genetics, glucose starved (0.5%) for 1-3 days followed by glucose read, delayed degradation of fructose-1,6-bisphosphatase PMID:16874049; 2 more
- VID28: null, classical genetics, YPethanol followed by shift to YPD PMID:12686616
- VID30: null, classical genetics, YPethanol followed by shift to YPD PMID:12686616
- VIK1: null, classical genetics, stabilizes model soluble ERAD-C Ssm4p substrate Deg1-GFP PMID:39841550; null, classical genetics, stabilizes translocon-clogging Hrd1p substrate, Deg1*-Sec62 PMID:39841550
- VIR1: null, homozygous diploid, meiosis, Rme1p levels are increased at last 2-fold in the null mutant across the meiotic time course PMID:36930734
- VMA10: null, classical genetics, glucose starved (0.5%) for 3 days followed by glucose readdi, delayed degradation of fructose-1,6-bisphosphatase PMID:16874049
- VMA11: null, classical genetics, glucose starved (0.5%) for 3 days followed by glucose readdi, delayed degradation of fructose-1,6-bisphosphatase PMID:16874049
- VMA13: null, classical genetics, glucose starved (0.5%) for 3 days followed by glucose readdi, delayed degradation of fructose-1,6-bisphosphatase PMID:16874049
- VMA16: null, classical genetics, glucose starved (0.5%) for 3 days followed by glucose readdi, delayed degradation of fructose-1,6-bisphosphatase PMID:16874049
- VMA21: null, classical genetics, glucose starved (0.5%) for 3 days followed by glucose readdi, delayed degradation of fructose-1,6-bisphosphatase PMID:16874049
- VMA22: null, classical genetics, glucose starved (0.5%) for 3 days followed by glucose readdi, delayed degradation of fructose-1,6-bisphosphatase PMID:16874049
- VMA3 (H(+)-transporting V0 sector ATPase subunit c): null, classical genetics, glucose starved (0.5%) for 3 days followed by glucose readdi, delayed degradation of fructose-1,6-bisphosphatase PMID:16874049
- VMA4: null, classical genetics, glucose starved (0.5%) for 3 days followed by glucose readdi, delayed degradation of fructose-1,6-bisphosphatase PMID:16874049
- VMA5: null, classical genetics, glucose starved (0.5%) for 3 days followed by glucose readdi, delayed degradation of fructose-1,6-bisphosphatase PMID:16874049
- VMA6: null, classical genetics, glucose starved (0.5%) for 3 days followed by glucose readdi, delayed degradation of fructose-1,6-bisphosphatase PMID:16874049
- VMA7: null, classical genetics, glucose starved (0.5%) for 3 days followed by glucose readdi, delayed degradation of fructose-1,6-bisphosphatase PMID:16874049
- VMA8 (H(+)-transporting V1 sector ATPase subunit D): null, classical genetics, glucose starved (0.5%) for 3 days followed by glucose readdi, delayed degradation of fructose-1,6-bisphosphatase PMID:16874049
- VMS1: null, classical genetics, Fzo1p accumulates in stationary phase because degradation is reduced PMID:21070972
- VPH1: null, classical genetics, glucose starved (0.5%) for 3 days followed by glucose readdi, delayed degradation of fructose-1,6-bisphosphatase PMID:16874049
- VPH2: null, classical genetics, glucose starved (0.5%) for 3 days followed by glucose readdi, delayed degradation of fructose-1,6-bisphosphatase PMID:16874049
- VPS13: null, classical genetics, increase in the levels of Fet3p in the null mutant PMID:33668157; null, classical genetics, significant increase in the levels of Ccc2p in the null mutant PMID:33668157
- VPS16: reduction of function, classical genetics, defective degradation of total cellular protein during starvation PMID:10735854; null, classical genetics, increased abundance of the Gag major capsid protein of retrotranposon Ty1 virus-like particles PMID:20498295
- VPS30: null, classical genetics, required for overflow degradation of misfolded proteins when ERAD is saturated; excess A1PiZ is secr PMID:16267277; null, classical genetics, nitrogen starvation, decreased turnover of GFP-Osh1p is an indicator of defective micronucleophagy (piecemeal microautoph PMID:18701704
- VPS33: null, classical genetics, nitrogen starvation, decreased turnover of GFP-Osh1p is an indicator of defective micronucleophagy (piecemeal microautoph PMID:18701704
- VPS38: null, classical genetics, required for overflow degradation of misfolded proteins when ERAD is saturated; excess A1PiZ is secr PMID:16267277
- VPS4: null, classical genetics, ~10-fold stabilization of Ste6p PMID:11251082; overexpression, classical genetics PMID:11251082
- VPS41: null, classical genetics, nitrogen starvation, decreased turnover of GFP-Osh1p is an indicator of defective micronucleophagy (piecemeal microautoph PMID:18701704
- VPS55: null, classical genetics, increased accumulation of Ste6p due to increased stabilization; half life increases to 25 min. compa PMID:39271159
- VPS60: null, classical genetics PMID:11251082; overexpression, classical genetics PMID:11251082
- VPS68: null, classical genetics, VPS68 deletion stabilizes Ste6p PMID:35445263; null, classical genetics, increased accumulation of Ste6p due to increased stabilization; half life increases to 27 min. compa PMID:39271159
- VPS71: null, homozygous diploid, large-scale survey PMID:18085829; null, homozygous diploid, systematic mutation set PMID:24870034
- VPS72: null, homozygous diploid, large-scale survey PMID:18085829; null, homozygous diploid, systematic mutation set PMID:24870034
- VPS74: null, classical genetics, steady state levels of Ktr3p are increased to 111% of wt levels PMID:32673164
- VTC5 (Vtc5p): overexpression, classical genetics, levels of Pho84p are increased 10-fold PMID:27587415
- WHI3: reduction of function, classical genetics, increased production of Cln3p specific to old cells, after 20-30 divisions; indicating that the Q-ri PMID:41043393
- WSC3: null, systematic mutation set PMID:25721128
- WSS1: null, homozygous diploid, large-scale survey PMID:18085829; null, systematic mutation set PMID:25721128; null, classical genetics, endogenous Ddi1 levels significantly elevated in null mutant PMID:31902667; 1 more
- XDJ1: null, systematic mutation set PMID:25721128
- XRN1 (chromatin-binding exonuclease XRN1): null, classical genetics PMID:16361226; null, classical genetics, nutrient-rich conditions, increase in the quantity of Atg12p relative to wt PMID:29465287; null, classical genetics, nutrient-rich conditions, increase in the quantity of Atg7p relative to wt PMID:29465287; 2 more
- YAR1: null, classical genetics, Mutant showed a reduced 40S peak and a drastically increased free 60S peak, both characteristic of 4 PMID:22570489
- YDJ1: conditional, classical genetics, elevated temperature (37°C) PMID:18812321; null, classical genetics, Aβ42 PMID:35373908
- YDL034W: null, systematic mutation set PMID:25721128
- YDL041W: null, homozygous diploid, systematic mutation set PMID:24870034
- YDL162C: null, systematic mutation set PMID:25721128
- YDL242W (uncharacterized protein): null, homozygous diploid, systematic mutation set PMID:24870034
- YDR015C: null, classical genetics PMID:16361226; null, homozygous diploid, systematic mutation set PMID:24870034
- YDR230W: null, homozygous diploid, systematic mutation set PMID:24870034
- YDR290W: null, classical genetics PMID:16361226
- YEL008W: null, homozygous diploid, systematic mutation set PMID:24870034
- YER084W: null, systematic mutation set PMID:25721128
- YER119C-A: null, homozygous diploid, systematic mutation set PMID:24870034
- YGL024W: null, classical genetics, significant increase in the production of heterologously expressed Aspergillus oryzae α-amylase in t PMID:35508267
- YGL218W: null, classical genetics, significant increase in the production of heterologously expressed Aspergillus oryzae α-amylase in t PMID:35508267
- YHL005C: null, systematic mutation set PMID:25721128
- YHM2: null, classical genetics, levels of Cox3p, a subunit of complex IV, are increased by 30% in mitochondrial from the null mutant PMID:38750837; null, classical genetics, levels of cytochrome C1 increased by 20% in mitochondrial from the null mutant PMID:38750837
- YIM2: null, homozygous diploid, systematic mutation set PMID:24870034
- YJL175W: null, classical genetics, significant increase in the production of heterologously expressed Aspergillus oryzae α-amylase in t PMID:35508267
- YKE2: null, systematic mutation set PMID:25721128
- YKU80: null, systematic mutation set PMID:25721128
- YLR235C: null, systematic mutation set PMID:25721128
- YME1 (i-AAA protease YME1): null, classical genetics, proteolysis of misfolded mitochondrial proteins is impaired PMID:18843051; null, classical genetics, 10-fold increase in abundance relative to wt PMID:36430179; null, classical genetics, 16-fold increase in abundance relative to wt PMID:36430179; 7 more
- YML009C-A: null, systematic mutation set PMID:25721128
- YNL198C: null, classical genetics, significant increase in the production of heterologously expressed Aspergillus oryzae α-amylase in t PMID:35508267
- YOR364W: null, homozygous diploid, systematic mutation set PMID:24870034
- YOS9: null, classical genetics, half-life is decreased relative to wild type over a 60-minute assay period PMID:19124653
- YPK1: null, classical genetics PMID:25258318
- YPT1: conditional, classical genetics, elevated temperature (37°C) PMID:3286011
- YPT7: null, classical genetics, nitrogen starvation, decreased turnover of GFP-Osh1p is an indicator of defective micronucleophagy (piecemeal microautoph PMID:18701704
- YTA7: null, classical genetics, S/G2, significant increase in Rad52p foci in S/G2 phase cells, which define centers of DNA repair and reco PMID:34471130; reduction of function, classical genetics, S/G2, significant increase in Rad52p foci in S/G2 phase cells, which define centers of DNA repair and reco PMID:34471130
- YUH1 (ubiquitin-specific protease YUH1): overexpression, classical genetics, increased accumulation of Spo12p; similar results observed with Hst4p and Hmg2p PMID:30207830
- ZDS1: null, classical genetics PMID:12704202
- ZIP2: null, systematic mutation set PMID:25721128
- ZNG1: null, classical genetics, low zinc | zinc (1μM), 2.72-fold increase in the abundance of Ino1p in the null mutant grown under zinc-limiting conditions PMID:35584675; null, classical genetics, low zinc | zinc (1μM), abundance is higher in the null mutant and in the zng1 map2 double null grown in zinc-limiting condi PMID:35584675; null, classical genetics, low zinc | zinc (1μM), abundance is higher in the null mutant grown in zinc-limiting conditions, and higher in the zng1 map PMID:35584675
- ZUO1: null, classical genetics, Arx1p was not recycled properly and accumulated in the cytoplasm PMID:20368619; null, classical genetics, ribosomes accumulated in the nucleus instead of being exported to the cytoplasm PMID:20368619
- ZWF1: null, systematic mutation set PMID:25721128; null, classical genetics, synthetic dextrose (SD), upregulation of Ctt1p in the null mutant PMID:33648021

Further genes annotated to more specific terms (36):
AAT2, ADR1, AHA1, BTS1, CBF2, CDC1, ETP1, GPN2, HDA1, IML1, LSM1, MOB2, MRX15, MTC5, NDC80, PTC2, PTK2, ROD1, RPO41, RPP1A, RSC9, RTC1, RTR2, SAC3, SBA1,
SEA4, SIT4, SMC1, SML1, STS1, TAF13, WHI5, YME2, YMR206W, YPK3, YPL197C
